Organism: Homo sapiens
Source: Harmonizome dataset HMDB Metabolites of Enzymes
Set type: metabolite
Association: protein-metabolite associations by manual literature curation
Measurement: association by literature curation

Genes (34):
APOA1 CETP CPT1B MOGAT1 LIPA APOA5 APOA4 CD36 CPT1A CEL PNPLA4 MOGAT3 APOC3 MTTP MGLL PNLIPRP2 MOGAT2 LPL APOE LIPC CES1 SLC27A1 LIPG PNPLA3 APOB
LIPF LIPE CPT2 DGAT2 PNLIPRP1 PLB1 PNLIP P4HB DGAT1

Gene list: TG(20:2n6/20:0/20:3n6)
Link: http://www.hmdb.ca/metabolites/HMDB53317
